# GCK

Organism: Homo sapiens
Source: Harmonizome dataset Pathway Commons Protein-Protein Interactions
Set type: interacting protein
Association: protein-protein associations from low-throughput or high-throughput protein-protein interaction data
Measurement: association by data aggregation

glucokinase (hexokinase 4). Hexokinases phosphorylate glucose to produce glucose-6-phosphate, the first step in most glucose metabolism pathways. Alternative splicing of this gene results in three tissue-specific forms of glucokinase, one found in pancreatic islet beta cells and two found in liver. The protein localizes to the outer membrane of mitochondria. In contrast to other forms of hexokinase, this enzyme is not inhibited by its product glucose-6-phosphate but remains active while glucose is abundant. Mutations in this gene have been associated with non-insulin dependent diabetes mellitus (NIDDM), maturity onset diabetes of the young, type 2 (MODY2) and persistent hyperinsulinemic hypoglycemia of infancy (PHHI). [provided by RefSeq, Apr 2009] (NCBI Entrez Gene Database, 2645)

Genes (39):
AAAS, NUP205, NUP188, POM121, NUP160, NUP93, INS, NUP155, NUP210, GYS1, NUP42, NUP133, PCNA, PFKFB1, RAE1, NUP107, NUP85, TKT, RANBP2, NUP50, SEH1L, PYGM, NUP35, FBP1, TPR,
NUP58, PFKFB2, NUP37, NUP153, NUP43, NUP88, KHK, NUP62, FBP2, GYG1, NUP54, NUP98, GCKR, NUP214

Link: http://www.ncbi.nlm.nih.gov/gene/2645
